Organism: Mus musculus
Source: Mouse Genome Informatics, Mammalian Phenotype annotations of single-gene genotypes

Genes whose perturbation gives this phenotype (1):
- Chd7 (chromodomain helicase DNA binding protein 7): Chd7<Gt(S20-7E1)Sor>/Chd7<+> PMID:21875659

Further genes annotated to more specific terms (38):
- Atp2b2 (ATPase, Ca++ transporting, plasma membrane 2)
- Cacna1d (calcium channel, voltage-dependent, L type, alpha 1D subunit)
- Cdc14a (CDC14 cell division cycle 14A)
- Cdkn2d (cyclin dependent kinase inhibitor 2D)
- Col11a2 (collagen, type XI, alpha 2)
- Col4a3 (collagen, type IV, alpha 3)
- Col4a4 (collagen, type IV, alpha 4)
- Emx2 (empty spiracles homeobox 2)
- Fgfr3 (fibroblast growth factor receptor 3)
- Gabra5 (gamma-aminobutyric acid type A receptor subunit alpha 5)
- Gabrb2 (gamma-aminobutyric acid type A receptor subunit beta 2)
- Gabrb3 (GABRB3, gamma-aminobutyric acid type A receptor subunit beta 3)
- Gata3 (GATA binding protein 3)
- Gjb6 (gap junction protein, beta 6)
- Idua (iduronidase, alpha-L)
- Igf1 (insulin-like growth factor 1)
- Ildr1 (immunoglobulin-like domain containing receptor 1)
- Kcnma1 (potassium large conductance calcium-activated channel, subfamily M, alpha member 1)
- Kcnq4 (potassium voltage-gated channel, subfamily Q, member 4)
- Large1 (LARGE xylosyl- and glucuronyltransferase 1)
- Mpv17 (MpV17 mitochondrial inner membrane protein)
- Myo7a (myosin VIIA)
- Ndp (Norrie disease (pseudoglioma) (human))
- Ngfr (nerve growth factor receptor (TNFR superfamily, member 16))
- Pou3f4 (POU domain, class 3, transcription factor 4)
- Pou4f3 (POU domain, class 4, transcription factor 3)
- Psap (prosaposin)
- Scarb2 (scavenger receptor class B, member 2)
- Slc12a6 (solute carrier family 12, member 6)
- Slc17a8 (solute carrier family 17 (sodium-dependent inorganic phosphate cotransporter), member 8)
- Slc19a2 (solute carrier family 19 (thiamine transporter), member 2)
- Slc26a4 (solute carrier family 26, member 4)
- Slc44a2 (solute carrier family 44, member 2)
- Slc7a14 (solute carrier family 7 (cationic amino acid transporter, y+ system), member 14)
- Synj2 (synaptojanin 2)
- Thrb (thyroid hormone receptor beta)
- Tmtc4 (transmembrane and tetratricopeptide repeat containing 4)
- Wbp2 (WW domain binding protein 2)

Phenotype: sensorineural hearing impairment
a form of hearing impairment due to a lesion of the auditory division of cranial nerve VIII or the inner ear
Identifier: MP:0006329
Parent terms: is a impaired hearing
Child terms with annotated genes: sensorineural hearing loss (38)
